PMC6567807 F1
Homo sapiens, Enrichr library PFOCR Pathways 2023

Study: PMC6567807
Set type: genes read from a pathway figure of a published paper
Resource: https://pfocr.wikipathways.org/

Genes (9):
- UNK (unk zinc finger)
- BAX (BCL2 associated X, apoptosis regulator)
- BAD (BCL2 associated agonist of cell death)
- MTOR (mechanistic target of rapamycin kinase)
- GSK3B (glycogen synthase kinase 3 beta)
- FAS (Fas cell surface death receptor)
- STAT3 (signal transducer and activator of transcription 3)
- XIAP (X-linked inhibitor of apoptosis)
- BID (BH3 interacting domain death agonist)
